Organism: Homo sapiens
Source: Rat Genome Database disease ontology annotations
Evidence codes: EXP inferred from experiment; IAGP association of genotype and phenotype; IDA direct assay; IMP mutant phenotype; ISO sequence orthology; ISS sequence or structural similarity

Genes annotated directly (125):
- ACTG1 (actin gamma 1): IAGP from ClinVar PMID:25741868
- AFG2A (AAA ATPase AFG2A): IAGP from ClinVar PMID:25741868
- AHDC1 (AT-hook DNA binding motif containing 1): IAGP from ClinVar; IAGP from ClinVar PMID:25741868
- ALPL (alkaline phosphatase, biomineralization associated): IAGP from ClinVar PMID:25741868
- ALX4 (ALX homeobox 4): EXP from CTD
- AMER1 (APC membrane recruitment protein 1): IAGP from ClinVar PMID:25741868
- ARID1B (AT-rich interaction domain 1B): IAGP from ClinVar; IAGP from ClinVar PMID:21801163; IAGP from ClinVar PMID:25741868
- ARMC9 (armadillo repeat containing 9): IAGP from ClinVar PMID:25741868
- ASXL3 (ASXL transcriptional regulator 3): IAGP from ClinVar PMID:25741868
- AXIN2 (axin 2): IAGP from ClinVar PMID:25741868; ISS from MouseDO
- BAP1 (BRCA1 associated deubiquitinase 1): IAGP from ClinVar PMID:25741868
- BBS9 (Bardet-Biedl syndrome 9): EXP from CTD PMID:23160099 | susceptibility, IAGP PMID:23160099
- BCL11B (BCL11 transcription factor B): IAGP from ClinVar PMID:25741868
- BCOR (BCL6 corepressor): IAGP from ClinVar PMID:25741868
- BMP2 (bone morphogenetic protein 2): EXP from CTD PMID:23160099
- C2CD3 (C2 domain containing 3 centriole elongation regulator): IAGP from ClinVar PMID:25741868
- CACNA1A (calcium voltage-gated channel subunit alpha1 A): IAGP from ClinVar PMID:10987655
- CACNA1S (calcium voltage-gated channel subunit alpha1 S): IAGP from ClinVar PMID:25741868
- CACNA2D1 (calcium voltage-gated channel auxiliary subunit alpha2delta 1): IAGP from ClinVar PMID:25741868
- CDKL2 (cyclin dependent kinase like 2): IAGP from ClinVar PMID:25741868
- CDKL5 (cyclin dependent kinase like 5): IAGP from ClinVar PMID:16330482; IAGP from ClinVar PMID:18414213
- CHD4 (chromodomain helicase DNA binding protein 4): IAGP from ClinVar PMID:25741868
- CHD7 (chromodomain helicase DNA binding protein 7): IAGP from ClinVar PMID:16169932; IAGP from ClinVar PMID:25741868
- CIT (citron rho-interacting serine/threonine kinase): IAGP from ClinVar PMID:25741868
- CLTC (clathrin heavy chain): IAGP from ClinVar PMID:25741868
- COL4A1 (collagen type IV alpha 1 chain): IAGP from ClinVar PMID:25741868
- COMP (cartilage oligomeric matrix protein): IAGP from ClinVar PMID:25741868
- CREBBP (CREB binding lysine acetyltransferase): IAGP from ClinVar; IAGP from ClinVar PMID:25741868
- CRELD1 (CRELD disulfide isomerase 1): IAGP from ClinVar PMID:25741868
- CTNNA1 (catenin alpha 1): IAGP from ClinVar PMID:25741868
- CTSK (cathepsin K): IAGP from ClinVar PMID:10074491
- CUL4B (cullin 4B): IAGP from ClinVar PMID:10978355
- CYP26B1 (cytochrome P450 family 26 subfamily B member 1): IAGP from ClinVar PMID:25741868
- DDX3X (DEAD-box helicase 3 X-linked): IAGP from ClinVar PMID:22722829
- DHRS3 (dehydrogenase/reductase 3): IAGP from ClinVar PMID:25741868
- DOCK7 (dedicator of cytokinesis 7): IAGP from ClinVar PMID:17576681
- EFNB1 (ephrin B1): EXP from CTD PMID:15166289; IAGP from ClinVar PMID:17576681; IAGP from ClinVar PMID:25741868
- EHMT1 (euchromatic histone lysine methyltransferase 1): IAGP from ClinVar PMID:25741868
- EPG5 (ectopic P-granules 5 autophagy tethering factor): IAGP from ClinVar PMID:25741868
- ERF (ETS2 repressor factor): EXP from CTD PMID:23354439; IAGP from ClinVar; IAGP from ClinVar PMID:23354439; 2 more
- EZH1 (enhancer of zeste 1 polycomb repressive complex 2 subunit): IAGP from ClinVar PMID:25741868
- EZH2 (enhancer of zeste 2 polycomb repressive complex 2 subunit): EXP from CTD PMID:26424790
- FBN1 (fibrillin 1): IAGP from ClinVar PMID:25741868
- FGD1 (FYVE, RhoGEF and PH domain containing 1): IAGP from ClinVar PMID:14560308
- FGFR1 (fibroblast growth factor receptor 1): EXP from CTD; IAGP from ClinVar; IAGP from ClinVar PMID:10629055; 8 more
- FGFR2 (fibroblast growth factor receptor 2): EXP from CTD PMID:16465081; IAGP from ClinVar; IAGP from ClinVar PMID:10067911; 41 more
- FGFR3 (fibroblast growth factor receptor 3): IAGP from ClinVar; IAGP from ClinVar PMID:10053006; IAGP from ClinVar PMID:10094188; 4 more
- FLNA (filamin A): IAGP from ClinVar PMID:25741868; IAGP PMID:25873011
- FLT4 (fms related receptor tyrosine kinase 4): IAGP from ClinVar PMID:19002718
- FOXG1 (forkhead box G1): IAGP from ClinVar PMID:28492532
- FREM1 (FRAS1 related extracellular matrix 1): EXP from CTD
- GALT (galactose-1-phosphate uridylyltransferase): IAGP from ClinVar PMID:25741868
- GLDC (glycine decarboxylase): IAGP from ClinVar PMID:25741868
- GNAS (GNAS complex locus): IAGP from ClinVar PMID:11600516
- GSK3A (glycogen synthase kinase 3 alpha): IAGP from ClinVar PMID:28492532
- H3-3A (H3.3 histone A): IAGP from ClinVar PMID:25741868
- HNRNPK (heterogeneous nuclear ribonucleoprotein K): IAGP from ClinVar PMID:25741868
- HUWE1 (HECT, UBA and WWE domain containing E3 ubiquitin protein ligase 1): IAGP from ClinVar PMID:25741868
- IFT122 (intraflagellar transport 122): EXP from CTD PMID:20493458; IAGP from ClinVar PMID:23826986
- IGF1R (insulin like growth factor 1 receptor): IAGP from ClinVar PMID:25741868
- IL11RA (interleukin 11 receptor subunit alpha): IAGP from ClinVar; IAGP from ClinVar PMID:25741868
- INPP5K (inositol polyphosphate-5-phosphatase K): IAGP from ClinVar PMID:25741868
- KAT6A (lysine acetyltransferase 6A): IAGP from ClinVar PMID:25741868
- KCNQ2 (potassium voltage-gated channel subfamily Q member 2): IAGP from ClinVar PMID:25741868
- KMT2A (lysine methyltransferase 2A): IAGP from ClinVar; IAGP from ClinVar PMID:25741868
- KMT5B (lysine methyltransferase 5B): IAGP from ClinVar PMID:25741868
- KRAS (KRas proto-oncogene, GTPase): IAGP from ClinVar PMID:17056636
- KYNU (kynureninase): IAGP from ClinVar PMID:25741868
- LAMA2 (laminin subunit alpha 2): IAGP from ClinVar PMID:18700894
- LMNA (lamin A/C): IAGP from ClinVar PMID:10080180
- LOC129998021: IAGP from ClinVar PMID:28492532
- LRP5 (LDL receptor related protein 5): IAGP from ClinVar PMID:25741868
- MAGEL2 (MAGE family member L2): IAGP from ClinVar PMID:25473036
- MAN2B1 (mannosidase alpha class 2B member 1): IAGP from ClinVar PMID:21505070
- MAP1B (microtubule associated protein 1B): IAGP from ClinVar PMID:25741868
- MECP2 (methyl-CpG binding protein 2): IAGP from ClinVar PMID:10508514; IAGP from ClinVar PMID:28492532
- MSX1 (msh homeobox 1): IAGP from ClinVar PMID:25741868
- MSX2 (msh homeobox 2): IAGP PMID:8968743; ISS from MouseDO
- MYH7 (myosin heavy chain 7): IAGP from ClinVar PMID:25741868
- NAA15 (N-alpha-acetyltransferase 15, NatA auxiliary subunit): IAGP from ClinVar PMID:23665959
- NAV3 (neuron navigator 3): IAGP from ClinVar PMID:25741868
- NELL1 (neural EGFL like 1): EXP from CTD PMID:14672347; ISO PMID:12235118
- NFIA (nuclear factor I A): IAGP from ClinVar PMID:25741868
- NIPBL (NIPBL cohesin loading factor): IAGP from ClinVar PMID:15318302
- NOG (noggin): treatment, IDA PMID:19627528
- NSD2 (nuclear receptor binding SET domain protein 2): IAGP from ClinVar PMID:25741868
- PACS1 (phosphofurin acidic cluster sorting protein 1): IAGP from ClinVar PMID:25741868
- PAX3 (paired box 3): IAGP from ClinVar PMID:25741868
- PMPCA (peptidase, mitochondrial processing subunit alpha): IAGP from ClinVar PMID:25741868
- POGZ (pogo transposable element derived with ZNF domain): IAGP from ClinVar PMID:25741868
- POMT2 (protein O-mannosyltransferase 2): IAGP from ClinVar PMID:17576681
- POR (cytochrome p450 oxidoreductase): IAGP from ClinVar PMID:14758361; IAGP from ClinVar PMID:25741868
- PPP2R5D (protein phosphatase 2 regulatory subunit B'delta): IAGP from ClinVar PMID:25741868
- PQBP1 (polyglutamine binding protein 1): IAGP from ClinVar PMID:25741868
- PRKAR1A (protein kinase cAMP-dependent type I regulatory subunit alpha): IAGP from ClinVar PMID:21651393
- PTPN11 (protein tyrosine phosphatase non-receptor type 11): IAGP from ClinVar PMID:11992261
- PUF60 (poly(U) binding splicing factor 60): IAGP from ClinVar PMID:25741868
- RAB23 (RAB23, member RAS oncogene family): IAGP from ClinVar PMID:25741868
- RNASEH2A (ribonuclease H2 subunit A): IAGP from ClinVar PMID:25741868
- RPS6KA3 (ribosomal protein S6 kinase A3): IAGP from ClinVar PMID:16199547
- RUNX2 (RUNX family transcription factor 2): IAGP from ClinVar PMID:25741868
- SATB2 (SATB homeobox 2): IAGP from ClinVar PMID:25741868
- SETD5 (SET domain containing 5): IAGP from ClinVar PMID:25741868
- SLC35A2 (solute carrier family 35 member A2): IAGP from ClinVar PMID:25741868
- SLC39A14 (solute carrier family 39 member 14): IAGP from ClinVar PMID:25741868
- SMAD6 (SMAD family member 6): EXP from CTD; IAGP from ClinVar PMID:25741868
- SPTAN1 (spectrin alpha, non-erythrocytic 1): IAGP from ClinVar PMID:25741868
- TAFAZZIN (tafazzin, phospholipid-lysophospholipid transacylase): IAGP from ClinVar PMID:25741868
- TANC2 (tetratricopeptide repeat, ankyrin repeat and coiled-coil containing 2): IAGP from ClinVar PMID:25741868
- TBCK (TBC1 domain containing kinase): IAGP from ClinVar PMID:25741868
- TBX2 (T-box transcription factor 2): IAGP from ClinVar PMID:25741868
- TBX6 (T-box transcription factor 6): IAGP from ClinVar PMID:28492532
- TCF12 (transcription factor 12): EXP from CTD PMID:23354436; IAGP from ClinVar PMID:23354436; IAGP from ClinVar PMID:25741868
- TGFB3 (transforming growth factor beta 3): IAGP from ClinVar PMID:25741868
- TGFBR1 (transforming growth factor beta receptor 1): IAGP from ClinVar PMID:25741868
- TLK2 (tousled like kinase 2): IAGP from ClinVar PMID:29861108
- TRIO (trio Rho guanine nucleotide exchange factor): IAGP from ClinVar; IAGP from ClinVar PMID:25741868
- TRPM3 (transient receptor potential cation channel subfamily M member 3): IAGP from ClinVar PMID:25741868
- TRPM4 (transient receptor potential cation channel subfamily M member 4): IAGP from ClinVar PMID:21887725
- TRPV6 (transient receptor potential cation channel subfamily V member 6): IAGP from ClinVar PMID:25741868
- TWIST1 (twist family bHLH transcription factor 1): EXP from CTD PMID:12221714; IAGP from ClinVar PMID:10749989; IAGP from ClinVar PMID:12116251; 3 more
- VARS2 (valyl-tRNA synthetase 2, mitochondrial): IAGP from ClinVar PMID:25741868
- WDR35 (WD repeat domain 35): EXP from CTD PMID:20817137
- WDR44 (WD repeat domain 44): IAGP from ClinVar PMID:25741868
- ZIC1 (Zic family zinc finger 1): EXP from CTD; IAGP from ClinVar PMID:25741868

Genes annotated directly: IAGP from ClinVar (24):
- ANKRD11 (ankyrin repeat domain 11)
- ATRX (ATRX chromatin remodeler)
- BASP1 (brain abundant membrane attached signal protein 1)
- CEP63 (centrosomal protein 63)
- COL27A1 (collagen type XXVII alpha 1 chain)
- KAT6B (lysine acetyltransferase 6B)
- KMT2D (lysine methyltransferase 2D)
- LAS1L (LAS1 like ribosome biogenesis factor)
- MBD5 (methyl-CpG binding domain protein 5)
- MBOAT7 (membrane bound acylglycerophosphatidylinositol O-acyltransferase MBOAT7)
- MED13L (mediator complex subunit 13L)
- MTOR (mechanistic target of rapamycin kinase)
- NFIX (nuclear factor I X)
- NRXN1 (neurexin 1)
- NRXN3 (neurexin 3)
- OPHN1 (oligophrenin 1)
- PHIP (PHIP subunit of CUL4-Ring ligase complex)
- RAC1 (Rac family small GTPase 1)
- SIN3A (SIN3 transcription regulator family member A)
- SNRNP200 (small nuclear ribonucleoprotein U5 subunit 200)
- TAF1 (TATA-box binding protein associated factor 1)
- TCF4 (transcription factor 4)
- UNC80 (unc-80 subunit of NALCN channel complex)
- WDR26 (WD repeat domain 26)

Further genes annotated to more specific terms (105):
ABCA3, ACOX1, ACTB, ADAMTSL4, ADGRV1, AGO2, ALG9, ASH1L, ASXL1, BAG2, CD96, CDC45, CDK13, CHAF1A, CILK1, CNPY2, COL9A3, COLEC11, CPLANE1, CSF1R, CYP51A1, DCHS1, DHODH, DMD, EDNRA,
EFTUD2, EP300, FBN2, FOXI3, FRK, GJA1, GLI2, GLI3, GPC4, GRIN2B, HAPLN2, HDLBP, IFT140, IFT43, KANSL1, KIF1A, KIFBP, KLHL7, KMT2C, LEO1, LMBR1, LOC130001411, LOC130003959, MASP1, MED25,
MEGF8, MMACHC, MYH3, MYLK, NBAS, NEK9, NPR2, OGT, P4HB, PAX1, POLR1A, POLR1B, POLR1C, POLR1D, PPP3CA, PRMT7, PRRX1, PSMD12, PTCH1, RECQL4, RNU12, RPS23, RPS28, RYR1, SALL1,
SCN2A, SEC24D, SF3B2, SF3B4, SHH, SKI, SLC39A13, SMAD2, SMAD3, SOX11, SPAG17, SPECC1L, STAT3, TCOF1, TFAP2B, TGFB2, TGFBR2, TGM1, TMPO, TMPO-AS1, TRIT1, TRPS1, TRRAP, TSR2, TUBA1B,
WDR19, ZIC3, ZNF462, ZSWIM6, ZYG11B

Disease: craniosynostosis
A synostosis that results in premature fusion located in skull.
Identifier: DOID:2340
Synonyms: acrocephaly; Brachycephaly; craniostenoses; Craniostenosis; craniosynostoses; Craniosynostosis, nonsyndromic unicoronal
Parent terms: is a synostosis; is a Craniofacial Abnormalities
Child terms with annotated genes: Loeys-Dietz syndrome (13); cranioectodermal dysplasia (7); Baller-Gerold syndrome (2); Beare-Stevenson cutis gyrata syndrome (1); Cole-Carpenter syndrome (2); 3MC syndrome 1 (2); Muenke syndrome (1); craniosynostosis 7 (2); craniosynostosis 6 (1); craniosynostosis 2 (1); craniosynostosis 1 (2); craniosynostosis 3 (10); craniosynostosis 4 (1); brachycephaly, trichomegaly, and developmental delay (1); craniosynostosis-scoliosis syndrome (1); frontonasal dysplasia 2 (1); Antley-Bixler syndrome (3); Jackson-Weiss syndrome (2); C syndrome (1); acrocephalosyndactylia (9); Crouzon syndrome (30); Craniosynostosis with Ectopia Lentis (1); Fine-Lubinsky Syndrome (3); Scaphocephaly, Maxillary Retrusion, and Impaired Intellectual Development (1); Gillessen-Kaesbach-Nishimura Dysplasia (1); Bohring Syndrome (2); Arthrogryposis, Cleft Palate, Craniosynostosis, and Impaired Intellectual Development (1); Craniosynostosis and Dental Anomalies (1); STRUCTURAL BRAIN ANOMALIES WITH IMPAIRED INTELLECTUAL DEVELOPMENT AND CRANIOSYNOSTOSIS (1); Craniosynostosis 5 (1); Craniosynostosis, Anal Anomalies, and Porokeratosis (1); Shprintzen-Goldberg Craniosynostosis (4); Nonsyndromic Trigonocephaly (2); Craniosynostosis Syndrome, Autosomal Recessive (64)
